GA-10
Homo sapiens, Harmonizome dataset Sanger Dependency Map Cancer Cell Line Proteomics

cell line derived from Burkitt's Lymphoma Tumour (Cell Model Passports, SIDM00854)

Link: https://cellmodelpassports.sanger.ac.uk/passports/SIDM00854
Set type: cell line
Association: gene-cell line associations by differential expression of genes across cell lines
Measurement: protein expression by mass spectrometry

Higher abundance (98):
- KIF2C (kinesin family member 2C)
- FUBP1 (far upstream element binding protein 1)
- CDV3 (CDV3 homolog)
- INCENP (inner centromere protein)
- PCNA (proliferating cell nuclear antigen)
- CKB (creatine kinase B)
- NASP (nuclear autoantigenic sperm protein)
- PEX6 (peroxisomal biogenesis factor 6)
- ZC3H4 (zinc finger CCCH-type containing 4)
- BRI3BP (BRI3 binding protein)
- RNASEH2A (ribonuclease H2 subunit A)
- LIG1 (DNA ligase 1)
- FAM107B (family with sequence similarity 107 member B)
- GM2A (ganglioside GM2 activator)
- EWSR1 (EWS RNA binding protein 1)
- FILIP1L (filamin A interacting protein 1 like)
- RFC1 (replication factor C subunit 1)
- SUPT20HL1 (SUPT20H like 1)
- UHRF1 (ubiquitin like with PHD and ring finger domains 1)
- TACC3 (transforming acidic coiled-coil containing protein 3)
- POU2F1 (POU class 2 homeobox 1)
- TPR (translocated promoter region, nuclear basket protein)
- MORC4 (MORC family CW-type zinc finger 4)
- ETS1 (ETS proto-oncogene 1, transcription factor)
- ZCCHC8 (zinc finger CCHC-type containing 8)
- BRD4 (bromodomain containing 4)
- LAP3 (leucine aminopeptidase 3)
- CNBP (CCHC-type zinc finger nucleic acid binding protein)
- HAO2 (hydroxyacid oxidase 2)
- CBX3 (chromobox 3)
- SERBP1 (SERPINE1 mRNA binding protein 1)
- FBXO5 (F-box protein 5)
- APOC2 (apolipoprotein C2)
- RCSD1 (RCSD domain containing 1)
- RPLP2 (ribosomal protein lateral stalk subunit P2)
- POLR2I (RNA polymerase II subunit I)
- MTMR1 (myotubularin related protein 1)
- HNRNPD (heterogeneous nuclear ribonucleoprotein D)
- NCAPH (non-SMC condensin I complex subunit H)
- RNF103 (ring finger protein 103)
- EHD1 (EH domain containing 1)
- BCL10 (BCL10 immune signaling adaptor)
- ZNF706 (zinc finger protein 706)
- PDCD4 (programmed cell death 4)
- NIBAN2 (niban apoptosis regulator 2)
- ENY2 (ENY2 transcription and export complex 2 subunit)
- VTN (vitronectin)
- CCDC7 (coiled-coil domain containing 7)
- NPR2 (natriuretic peptide receptor 2)
- LIMD2 (LIM domain containing 2)
- SNRPC (small nuclear ribonucleoprotein polypeptide C)
- BCL7A (BAF chromatin remodeling complex subunit BCL7A)
- LSM7 (LSM7 homolog, U6 small nuclear RNA and mRNA degradation associated)
- HCFC1 (host cell factor C1)
- SMC4 (structural maintenance of chromosomes 4)
- ADAM1A (ADAM metallopeptidase domain 1A (pseudogene))
- FKBP5 (FKBP prolyl isomerase 5)
- ANP32E (acidic nuclear phosphoprotein 32 family member E)
- SET (SET nuclear proto-oncogene)
- PPP1R2 (protein phosphatase 1 regulatory inhibitor subunit 2)
- RBM8A (RNA binding motif protein 8A)
- CRTC1 (CREB regulated transcription coactivator 1)
- COPD2
- SWAP70 (switching B cell complex subunit SWAP70)
- ZFYVE1 (zinc finger FYVE-type containing 1)
- RPLP1 (ribosomal protein lateral stalk subunit P1)
- RPS28 (ribosomal protein S28)
- ACYP2 (acylphosphatase 2)
- NHP2 (NHP2 ribonucleoprotein)
- ZHX2 (zinc fingers and homeoboxes 2)
- SRP9 (signal recognition particle 9)
- GINS4 (GINS complex subunit 4)
- CHMP4A (charged multivesicular body protein 4A)
- DCK (deoxycytidine kinase)
- DUT (deoxyuridine triphosphatase)
- PARP1 (poly(ADP-ribose) polymerase 1)
- CBX5 (chromobox 5)
- APOB (apolipoprotein B)
- TCERG1 (transcription elongation regulator 1)
- POLE4 (DNA polymerase epsilon 4, accessory subunit)
- NUSAP1 (nucleolar and spindle associated protein 1)
- RBM33 (RNA binding motif protein 33)
- REL (REL proto-oncogene, NF-kB subunit)
- TCEA1 (transcription elongation factor A1)
- ELF1 (E74 like ETS transcription factor 1)
- POLE3 (DNA polymerase epsilon 3, accessory subunit)
- ZRANB2 (zinc finger RANBP2-type containing 2)
- RNASEH2C (ribonuclease H2 subunit C)
- ZNF207 (zinc finger protein 207)
- URB2 (URB2 ribosome biogenesis homolog)
- DBI (diazepam binding inhibitor, acyl-CoA binding protein)
- SF1 (splicing factor 1)
- APOE (apolipoprotein E)
- EHD3 (EH domain containing 3)
- SMC2 (structural maintenance of chromosomes 2)
- RAD23B (RAD23 nucleotide excision repair protein B)
- TRPC3 (transient receptor potential cation channel subfamily C member 3)
- HAUS4 (HAUS augmin like complex subunit 4)

Lower abundance (98):
ANKRD13A ANKRD30B AP2B1 APMAP ARMCX3 ATP6V0A1 BET1L BRD3 CEL CEP250 CEP97 CFL2 CIB1 CLPTM1L CLTC COLGALT1 COQ9 CRTAP CS CYC1 DDB2 DPP9 ERGIC3 FAM184B FANCD2
GFM2 GIPC1 GNL3L GOLGA7 GPATCH3 HEXA HIP1 HSPB8 ISOC2 ITGA3 IVD LACTB LMNA LRPAP1 LRRC8A LUZP1 LY75 LYRM4 MAK16 MCM10 MCM3AP MINPP1 MLEC MYO19 NDUFA13
NIPSNAP3A NOL10 NUP155 ORC3 PAK4 PFN2 PLOD1 POLR2K PRKAB1 PRKACA PRR14 PYGL QRSL1 RAB14 RAB15 RAB21 RAB2A RAB5C RBM45 RCN2 RDH11 RHOF RREB1 S100A11 SEC11A
SEC61G SERINC1 SH3PXD2A SMIM8 SPTLC2 SSR4 STRIP2 STX16 SUN1 SYNJ2BP TBL2 TMEM11 TMEM126A TMEM167A TOMM40 TOR1A TRIM2 TRIM29 UAP1L1 UQCRC2 VDAC3 ZMPSTE24 ZNF281
